Upper motor neuron signs
Homo sapiens, DisGeNET, all sources

UMLS: C0749870
Class: Sign or Symptom

Score below 0.1, mostly text-mined (7):
HSPB1, ATXN8OS, SOD1, OPTN, SETX, HSPB8, TWNK
